Organism: Homo sapiens
Source: Enrichr library DepMap CRISPR GeneDependency CellLines 2023
Set type: genes whose CRISPR knockout reduces the fitness of a cancer cell line
Resource: https://depmap.org/

Genes (393):
ACAD9, ACD, ACHE, ADSS2, AKR1B15, ALG10B, AMBRA1, AP1G1, AP3B1, ARHGEF2, ARHGEF5, ASCC3, ASCL2, ASCL5, ATP5MC1, ATP5MG, ATP5PO, ATP6V0E1, BAP1, BARD1, BET1, BIRC6, BMP8B, BRCA1, BRD2,
BRK1, BRMS1, BSN, C16orf96, C1orf52, C22orf39, C2orf68, C6orf89, CACNB3, CARM1, CASC3, CBLL1, CC2D1B, CCDC74B, CCDC87, CCDC88B, CCNE1, CDK5RAP3, CDK8, CDKN1B, CEBPB, CENPP, CENPX, CEP72, CERS2,
CERT1, CHKA, CHRM4, CHTF18, CHTF8, CIART, CITED4, CKS2, CLEC18B, CLK2, COA5, COG6, COG7, COQ2, COX11, COX4I1, COX5B, CPAMD8, CRYBA1, CSDE1, CTAGE1, CTAGE9, CTNNB1, CUTA, CYB561D1,
CYB5B, CYC1, CYP27B1, DGKQ, DLD, DLK2, DLST, DNAJA1, DNAJB12, DNAJB13, DOCK5, DUSP3, E2F1, E2F3, EFR3A, EIF3L, EIF5B, EMC4, EMSY, ENO1, ENPP7, EPN3, EXOC2, EXOC8, F11R,
FAAP20, FAHD2A, FAM50A, FARS2, FASN, FBXO11, FDFT1, FEV, FIMP1, FLII, FOXL2, FOXO3, FPGS, FRG2C, GAGE12H, GATC, GET4, GLRX5, GLTP, GM2A, GMNN, GOLGA6B, GOT2, GPAT2, GRHL2,
GTSE1, H1-2, HAPLN2, HARS2, HIGD2A, HJV, HSD17B7, HUS1, HYCC2, HYI, ID4, IGF1R, IGFBP7, ILK, INHBE, INS, IRS2, ITGAV, ITGB5, ITPK1, JAK3, JPT1, KCNH6, KCNJ9, KCTD10,
KHDRBS1, KIFBP, KLF5, KMT2D, KNTC1, KPNA2, KRAS, L3MBTL1, LAMTOR4, LARS2, LIN54, LRRC37A3, MAP1LC3B, MAP2K1, MAP3K5, MAP3K7, MARCHF6, MARK2, MBLAC1, MBTD1, METTL17, MGAT1, MIEN1, MIIP, MLX,
MOK, MRPL14, MRPL15, MRPL17, MRPL18, MRPL2, MRPL24, MRPL50, MRPS26, MRPS6, MSL1, MTMR4, MUS81, MYB, MYBL2, MYOM3, NAMPT, NASP, NCKAP1, NCOA6, NDUFA1, NDUFA2, NDUFA6, NDUFA8, NDUFAF3,
NDUFAF4, NDUFB11, NDUFB2, NDUFB4, NDUFB6, NDUFB8, NDUFC1, NDUFS1, NDUFS2, NDUFS3, NDUFV1, NFRKB, NGRN, NIF3L1, NISCH, NME2, NUDT16L1, NUDT8, NUP35, NUTM2A, NXT1, OCLN, OR1D5, OR4C46, OR4N2,
OR52H1, OSBPL9, OTX1, PARD6B, PC, PCGF3, PCMT1, PDCD6IP, PDE12, PDS5A, PEAR1, PEF1, PET117, PEX1, PEX11B, PHF12, PHIP, PI4KB, PIGH, PLA2G4F, PLEKHM1, PNISR, POLE3, POLE4, POLR2M,
POM121, PPA2, PPIAL4G, PPL, PPP4R3B, PRAMEF18, PRR7, PSMB11, PSMD9, PSMG1, PTCD1, PTK2, PXN, PYURF, QRSL1, RAB10, RAB11A, RAB1A, RAB6A, RABIF, RALBP1, RBM10, RBM15, RCC1L, RGP1,
RHOF, RMI2, RNF123, RNF41, RPRD2, RRAGC, RRP36, SCAF8, SCYL1, SDC1, SDHAF1, SDHB, SETD2, SETD5, SETX, SH3BP5L, SIGLEC11, SINHCAF, SLC13A2, SLC20A1, SLC22A17, SLC25A1, SLC25A38, SLC49A3, SLMAP,
SLX4, SMG8, SMIM7, SMPD4, SMS, SNRNP48, SOWAHC, SOX9, SPAG4, SPAG9, SPATS1, SPIC, SPICE1, SPRING1, SPTLC2, SPTSSA, SQLE, SREBF1, SSH2, STAG2, STAMBP, STIP1, STRC, STRIP1, STX4,
SULT1A1, SUZ12, TACC3, TADA2A, TAFA3, TANGO2, TCERG1, TCF7L2, TEKT2, TFAP4, TGFBRAP1, TIMMDC1, TJAP1, TM9SF4, TMED9, TMEM201, TMEM242, TOR2A, TP53I13, TRIM43, TSC22D2, TTC7A, TTLL11, TUBB4B, TWF2,
TXNDC15, UBA5, UBA6, UBE2K, UBE2V1, UBE2Z, UBR5, UCHL5, UFL1, UFM1, UNC45A, UNC50, UQCR10, UQCRB, UQCRQ, USP18, USP32, UXS1, VAPA, VCL, VMA21, VOPP1, VPS36, VPS4A, VPS4B,
VPS52, VPS54, VTI1B, WDR48, WIPF3, WRAP73, YAP1, YPEL1, YPEL3, ZC3H13, ZFC3H1, ZFP69, ZFX, ZNF217, ZNF468, ZNF491, ZNF658, ZW10

Gene set: SNU-1033
